# MP:0000322 increased granulocyte number

Organism: Mus musculus
Source: Enrichr library MGI Mammalian Phenotype 2017
Set type: genes associated with a phenotype

Genes (73):
- Dcc (DCC netrin 1 receptor)
- Adgre5 (adhesion G protein-coupled receptor E5)
- Bcl2l11 (BCL2 like 11)
- Crebbp (CREB binding protein)
- Csf1 (colony stimulating factor 1 (macrophage))
- Csf1r (colony stimulating factor 1 receptor)
- Ctnnb1 (catenin beta 1)
- Cxcl5 (C-X-C motif chemokine ligand 5)
- Cxcr2 (C-X-C motif chemokine receptor 2)
- Cyp19a1 (cytochrome P450, family 19, subfamily a, polypeptide 1)
- Diaph1 (diaphanous related formin 1)
- Dido1 (death inducer-obliterator 1)
- Dusp1 (dual specificity phosphatase 1)
- Edc4 (enhancer of mRNA decapping 4)
- Esr2 (estrogen receptor 2 (beta))
- Fes (Fes proto-oncogene, tyrosine kinase)
- Flt3 (FMS-like tyrosine kinase 3)
- Foxn1 (forkhead box N1)
- Fut4 (fucosyltransferase 4)
- G6pc3 (glucose 6 phosphatase, catalytic, 3)
- Gmds (GDP-mannose 4, 6-dehydratase)
- Gnai2 (G protein subunit alpha i2)
- HLA-DRB5
- Ier3 (immediate early response 3)
- Ifng (interferon gamma)
- Il10 (interleukin 10)
- Il2rb (interleukin 2 receptor, beta chain)
- Irf8 (interferon regulatory factor 8)
- Itgb2 (integrin beta 2)
- Jak2 (Janus kinase 2)
- Jam3 (junction adhesion molecule 3)
- Mefv (Mediterranean fever)
- Mir223 (microRNA 223)
- Mrc1 (mannose receptor, C type 1)
- Mxd1 (MAX dimerization protein 1)
- Mysm1 (myb-like, SWIRM and MPN domains 1)
- Nfkb2 (nuclear factor of kappa light polypeptide gene enhancer in B cells 2, p49/p100)
- Nfkbia (nuclear factor of kappa light polypeptide gene enhancer in B cells inhibitor, alpha)
- Nhp2 (NHP2 ribonucleoprotein)
- Nlrp3 (NLR family, pyrin domain containing 3)
- Npm1 (nucleophosmin 1)
- Nqo1 (NAD(P)H dehydrogenase, quinone 1)
- Nqo2 (N-ribosyldihydronicotinamide quinone reductase 2)
- Nras (Nras proto-oncogene, GTPase)
- Pik3c2a (phosphatidylinositol-4-phosphate 3-kinase catalytic subunit type 2 alpha)
- Pitx3 (paired-like homeodomain transcription factor 3)
- Plcd1 (phospholipase C, delta 1)
- Prkdc (protein kinase, DNA activated, catalytic polypeptide)
- Ptpn6 (protein tyrosine phosphatase, non-receptor type 6)
- Rag1 (recombination activating 1)
- Rasal3 (RAS protein activator like 3)
- Rbp1 (retinol binding protein 1, cellular)
- Relb (Relb proto-oncogene, NFKB subunit)
- Rigi (RNA sensor RIG-I)
- Zfp36 (zinc finger protein 36)
- Runx1 (runt related transcription factor 1)
- Runx2 (runt related transcription factor 2)
- Serpine1 (serine (or cysteine) peptidase inhibitor, clade E, member 1)
- Sgpl1 (sphingosine phosphate lyase 1)
- Sh2b3 (SH2B adaptor protein 3)
- Sipa1 (signal-induced proliferation associated gene 1)
- Sirt7 (sirtuin 7)
- Spi1 (Spi-1 proto-oncogene)
- Spns2 (SPNS lysolipid transporter 2, sphingosine-1-phosphate)
- Tcirg1 (T cell, immune regulator 1, ATPase, H+ transporting, lysosomal V0 protein A3)
- THUMPD3-AS1
- Tnfaip3 (tumor necrosis factor, alpha-induced protein 3)
- Tnfrsf11a (tumor necrosis factor receptor superfamily, member 11a, NFKB activator)
- Tnip1 (TNFAIP3 interacting protein 1)
- Traf2 (TNF receptor-associated factor 2)
- Twsg1 (twisted gastrulation BMP signaling modulator 1)
- Usp22 (ubiquitin specific peptidase 22)
- Zfpm1 (zinc finger protein, multitype 1)
